Organism: Homo sapiens
Source: Enrichr library Rummagene signatures
Set type: gene sets mined from supplementary tables of open-access papers
Resource: https://rummagene.com/

Labelled up (118):
ADAMTS19, ADGRB3, ADGRL3, ADGRV1, AFF2, AK5, AMD1, AMPH, ANK2, ANKS1B, AP2M1, ARAP2, ATP5F1D, ATP6AP1, ATP6V1F, ATRNL1, B4GAT1, BZW2, CACHD1, CBLN2, CDH10, CDK6, CLU, CNIH2, CNTN1,
CNTNAP3, CNTNAP3B, CNTNAP3C, COX6B1, CRYAB, CSMD1, DBN1, DGKB, DNAJB1, DNER, DOCK4, EEF1A2, EIF2AK3, FGF10, FKBP8, FRMD5, GABRB1, GAPDH, GPC6, GRIA4, GRINA, GRM7, H1-10, HCN1, HOOK1,
HSP90AB1, HSP90AB3P, HSPA8, HSPB1, HSPH1, KCND2, KCTD16, LRCH3, LRMDA, LRP1B, LSAMP, LY6H, MAP1B, MAP2K4, MAPK10, MAPK3, MEF2C, NAV3, NBEA, NECTIN3, NELL2, NFIA, NKAIN2, NRXN1, OSBPL8,
PARP8, PDZRN4, PGK1, PHYHIPL, PKN2, PLEKHA5, PPARGC1A, PPP4R4, PRKAR2B, PRKG1, PSMB1, PTMA, PTPRK, QKI, RAB3A, RABAC1, RAPGEF2, RFX3, RHBDD2, ROBO2, SATB2, SERF2, SESN3, SHTN1, SLC2A12,
SOD1, SOX5, SSBP2, ST13, ST13P4, ST13P5, STIP1, STPG2, SYN2, SYNGR3, TCF4, TFDP2, TMEM132A, TRHDE, TSPYL2, UBB, UBC, UNC5D

Set: PMC9710780-pone.0278155.s001.xlsx-Up-reg DEG-L56CCa
Study: PMC9710780
